# protein deubiquitination

Organism: Dictyostelium discoideum
Source: Gene Ontology annotations
Aspect: biological process
Evidence codes: IDA direct assay; IEA electronic annotation; IMP mutant phenotype; ISS sequence or structural similarity

The removal of one or more ubiquitin groups from a protein.

Genes annotated directly (3):
- yod1 (C2H2-type zinc finger-containing protein): acts upstream of or within, ISS
- ubpA (UBP-type zinc finger-containing protein): involved in, IMP PMID:9786928; IEA
- ubpB (deubiquinating enzyme): involved in, IDA PMID:9832508; IEA

Genes annotated directly: involved in, IEA (19):
DDB_G0270416, DDB_G0292046, usp12, DDB_G0274827, DDB_G0284381, usp39, uch2, DDB_G0271348, DDB_G0274207, DDB_G0274795, DDB_G0275415, usp40, DDB_G0282463, DDB_G0269646, usp7, DDB_G0271798, usp14, DDB_G0268872, DG1039

Identifier: GO:0016579
Synonyms: deubiquitination; protein deubiquitinylation; protein deubiquitylation
Parent terms: is a protein modification by small protein removal
Child terms with annotated genes: protein K63-linked deubiquitination (1)
